Organism: Drosophila melanogaster
Source: Alliance of Genome Resources disease annotations
Further genes annotated only to more specific terms: 486
Evidence codes: IEA electronic annotation

Associated genes (5):
- CG43366 (uncharacterized protein): implicated via orthology, IEA based on SERPIND1 (Hsa)
- FoxP (Forkhead box P): marker via orthology, IEA based on Foxp3 (Rno)
- mus201 (mutagen-sensitive 201): implicated via orthology, IEA based on ERCC5 (Hsa)
- pll (pelle): implicated via orthology, IEA based on IRAK4 (Hsa)
- Spn85F (Serpin 85F): implicated via orthology, IEA based on SERPIND1 (Hsa)

Disease: disease by infectious agent
A disease that is the consequence of the presence of pathogenic microbial agents, including pathogenic viruses, pathogenic bacteria, fungi, protozoa, multicellular parasites, and aberrant proteins known as prions.
Identifier: DOID:0050117
Synonyms: communicable disease; communicable diseases; infection; infections; infectious disease; infectious diseases
Parent terms: is a disease
Child terms with annotated genes: parasitic infectious disease (106); Pelvic Infection (3); Intraabdominal Infections (14); Bacterial Infections and Mycoses (367); viral infectious disease (282)
